# muscle cell cellular homeostasis

Organism: Bos taurus
Source: Gene Ontology annotations
Aspect: biological process
Evidence codes: IBA biological aspect of ancestor; IEA electronic annotation; ISS sequence or structural similarity

The cellular homeostatic process that preserves a muscle cell in a stable functional or structural state.

Genes annotated directly (4):
- SOD1 (superoxide dismutase 1): involved in, ISS
- BAG3 (BAG cochaperone 3): involved in, IBA; IEA
- MTM1 (myotubularin 1): involved in, IBA
- MSTN (myostatin): involved in, IEA

Identifier: GO:0046716
Parent terms: is a cellular homeostasis
